GO term: acetylglucosaminyltransferase activity
Species: Gallus gallus
Database: Gene Ontology annotations
Description: Catalysis of the transfer of an N-acetylglucosaminyl residue from UDP-N-acetyl-glucosamine to a sugar.
Identifier: GO:0008375
Synonyms: GlcNAc transferase activity
Parent terms: is a UDP-glycosyltransferase activity; is a hexosyltransferase activity
Child terms with annotated genes: glucuronyl-galactosyl-proteoglycan 4-alpha-N-acetylglucosaminyltransferase activity (2); beta-1,3-galactosyl-O-glycosyl-glycoprotein beta-1,6-N-acetylglucosaminyltransferase activity (2); beta-1,4-mannosylglycoprotein 4-beta-N-acetylglucosaminyltransferase activity (1); N-acetylglucosaminyldiphosphodolichol N-acetylglucosaminyltransferase activity (2); N-acetyllactosaminide beta-1,6-N-acetylglucosaminyltransferase activity (1); alpha-1,3-mannosylglycoprotein 4-beta-N-acetylglucosaminyltransferase activity (2); alpha-1,6-mannosylglycoprotein 2-beta-N-acetylglucosaminyltransferase activity (1); N-acetyllactosaminide beta-1,3-N-acetylglucosaminyltransferase activity (3); phosphatidylinositol N-acetylglucosaminyltransferase activity (3); alpha-1,6-mannosylglycoprotein 6-beta-N-acetylglucosaminyltransferase activity (2); O-fucosylpeptide 3-beta-N-acetylglucosaminyltransferase activity (3); beta-1,3-galactosyl-O-glycosyl-glycoprotein beta-1,3-N-acetylglucosaminyltransferase activity (1); acetylgalactosaminyl-O-glycosyl-glycoprotein beta-1,6-N-acetylglucosaminyltransferase activity (1); alpha-1,6-mannosylglycoprotein 4-beta-N-acetylglucosaminyltransferase activity (1); lactosylceramide 1,3-N-acetyl-beta-D-glucosaminyltransferase activity (1); glucuronosyl-N-acetylglucosaminyl-proteoglycan 4-alpha-N-acetylglucosaminyltransferase activity (3); protein O-acetylglucosaminyltransferase activity (3)
Aspect: molecular function
Evidence codes: IBA biological aspect of ancestor; IEA electronic annotation; ISS sequence or structural similarity

Genes annotated directly (1):
- POMGNT2 (protein O-linked mannose N-acetylglucosaminyltransferase 2 (beta 1,4-)): enables, ISS; IEA

Genes annotated directly: enables, IBA (6):
A0A8V1A1P7 B3GLCT EXTL1 GCNT2 GCNT4 GCNT7

Genes annotated directly: enables, IEA (7):
- HEXA (hexosaminidase subunit alpha)
- HEXB (hexosaminidase subunit beta)
- POMGNT1 (protein O-linked mannose N-acetylglucosaminyltransferase 1 (beta 1,2-))
- MGAT4D (alpha-1,3-mannosyl-glycoprotein 4-beta-N-acetylglucosaminyltransferase D)
- B3GNT4 (UDP-GlcNAc:betaGal beta-1,3-N-acetylglucosaminyltransferase 4)
- B3GNT7 (UDP-GlcNAc:betaGal beta-1,3-N-acetylglucosaminyltransferase 7)
- B3GNT3 (UDP-GlcNAc:betaGal beta-1,3-N-acetylglucosaminyltransferase 3)

Genes annotated directly: enables, IBA; IEA (5):
- MGAT4F (alpha-1,3-mannosyl-glycoprotein 4-beta-N-acetylglucosaminyltransferase F)
- MGAT4C (MGAT4 family member C)
- A4GNT (alpha-1,4-N-acetylglucosaminyltransferase)
- MGAT4A (alpha-1,3-mannosyl-glycoprotein 4-beta-N-acetylglucosaminyltransferase A)
- MGAT4B (alpha-1,3-mannosyl-glycoprotein 4-beta-N-acetylglucosaminyltransferase B)

Further genes annotated to more specific terms (21):
- A0A1L1RT72
- ALG13 (ALG13, UDP-N-acetylglucosaminyltransferase subunit)
- B3GNT2 (UDP-GlcNAc:betaGal beta-1,3-N-acetylglucosaminyltransferase 2)
- B3GNT5 (UDP-GlcNAc:betaGal beta-1,3-N-acetylglucosaminyltransferase 5)
- EOGT (EGF domain specific O-linked N-acetylglucosamine transferase)
- EXT1 (exostosin glycosyltransferase 1)
- EXT2 (exostosin glycosyltransferase 2)
- EXTL2 (exostosin like glycosyltransferase 2)
- EXTL3 (exostosin like glycosyltransferase 3)
- GCNT1 (glucosaminyl (N-acetyl) transferase 1)
- LFNG (LFNG O-fucosylpeptide 3-beta-N-acetylglucosaminyltransferase)
- MFNG (MFNG O-fucosylpeptide 3-beta-N-acetylglucosaminyltransferase)
- MGAT2 (alpha-1,6-mannosyl-glycoprotein 2-beta-N-acetylglucosaminyltransferase)
- MGAT3 (beta-1,4-mannosyl-glycoprotein 4-beta-N-acetylglucosaminyltransferase)
- MGAT5 (alpha-1,6-mannosylglycoprotein 6-beta-N-acetylglucosaminyltransferase)
- MGAT5B (alpha-1,6-mannosylglycoprotein 6-beta-N-acetylglucosaminyltransferase B)
- OGT (O-linked N-acetylglucosamine (GlcNAc) transferase)
- PIGA (phosphatidylinositol glycan anchor biosynthesis class A)
- PIGP (phosphatidylinositol glycan anchor biosynthesis class P)
- PIGY (phosphatidylinositol glycan anchor biosynthesis class Y)
- RFNG (RFNG O-fucosylpeptide 3-beta-N-acetylglucosaminyltransferase)
